Organism: Homo sapiens
Source: DSigDB
Evidence: ChEMBL activity

Targets (1):
- EHMT2 (euchromatic histone lysine methyltransferase 2): Potency 22387.2 nM

Compound: Ziprasidone
